Ectatomma tuberculatum: curated Gene Ontology annotations
Source: UniProt-GOA
Evidence codes: EXP inferred from experiment

extracellular region (cellular component, GO:0005576)
- P49344 (Omega/M-ectatotoxin-Et1a subunit B): located in, EXP PMID:7826413
- P49343 (Omega/M-ectatotoxin-Et1a subunit A): located in, EXP PMID:7826413
